Organism: Homo sapiens
Source: Enrichr library Orphanet Augmented 2021
Set type: genes associated with a disease
Resource: http://www.orphadata.org/

Genes (102):
- DOCK1 (dedicator of cytokinesis 1)
- MID1 (midline 1)
- MARK1 (microtubule affinity regulating kinase 1)
- SCARA3 (scavenger receptor class A member 3)
- GNG12 (G protein subunit gamma 12)
- LRP6 (LDL receptor related protein 6)
- LYPD6 (LY6/PLAUR domain containing 6)
- EFNB3 (ephrin B3)
- AADAT (aminoadipate aminotransferase)
- EDIL3 (EGF like and discoidin domains 3)
- GLI2 (GLI family zinc finger 2)
- PARD3 (par-3 family cell polarity regulator)
- CCN1 (cellular communication network factor 1)
- IGDCC4 (immunoglobulin superfamily DCC subclass member 4)
- TEAD1 (TEA domain transcription factor 1)
- EPB41L1 (erythrocyte membrane protein band 4.1 like 1)
- FERMT2 (FERM domain containing kindlin 2)
- ZNF462 (zinc finger protein 462)
- COL4A1 (collagen type IV alpha 1 chain)
- BOC (BOC cell adhesion associated, oncogene regulated)
- DENND2B (DENN domain containing 2B)
- CNN3 (calponin 3)
- CCN2 (cellular communication network factor 2)
- LAMB1 (laminin subunit beta 1)
- CHST3 (carbohydrate sulfotransferase 3)
- FIGN (fidgetin, microtubule severing factor)
- ID4 (inhibitor of DNA binding 4)
- NCKAP1 (NCK associated protein 1)
- FSTL1 (follistatin like 1)
- TLN2 (talin 2)
- DAB2IP (DAB2 interacting protein)
- GPRC5B (G protein-coupled receptor class C group 5 member B)
- ADGRL2 (adhesion G protein-coupled receptor L2)
- PLS3 (plastin 3)
- TANC1 (tetratricopeptide repeat, ankyrin repeat and coiled-coil containing 1)
- MAP1B (microtubule associated protein 1B)
- PRTG (protogenin)
- RAI14 (retinoic acid induced 14)
- ENAH (ENAH actin regulator)
- LRP4 (LDL receptor related protein 4)
- FZD7 (frizzled class receptor 7)
- KIRREL1 (kirre like nephrin family adhesion molecule 1)
- GLI3 (GLI family zinc finger 3)
- SOX9 (SRY-box transcription factor 9)
- WWTR1 (WW domain containing transcription regulator 1)
- OBSL1 (obscurin like cytoskeletal adaptor 1)
- MEIS3 (Meis homeobox 3)
- ZNF423 (zinc finger protein 423)
- PTPRG (protein tyrosine phosphatase receptor type G)
- PTPRF (protein tyrosine phosphatase receptor type F)
- NAV2 (neuron navigator 2)
- ANK2 (ankyrin 2)
- SOST (sclerostin)
- SMARCA1 (SNF2 related chromatin remodeling ATPase 1)
- ITSN1 (intersectin 1)
- MPDZ (multiple PDZ domain crumbs cell polarity complex component)
- GPR161 (G protein-coupled receptor 161)
- FHOD3 (formin homology 2 domain containing 3)
- EFNB2 (ephrin B2)
- CPE (carboxypeptidase E)
- IL17RD (interleukin 17 receptor D)
- PTN (pleiotrophin)
- FBXL7 (F-box and leucine rich repeat protein 7)
- DST (dystonin)
- NES (nestin)
- RBFOX2 (RNA binding fox-1 homolog 2)
- YAP1 (Yes1 associated transcriptional regulator)
- SYDE1 (synapse defective Rho GTPase activating protein 1)
- DDAH1 (dimethylarginine dimethylaminohydrolase 1)
- LRIG3 (leucine rich repeats and immunoglobulin like domains 3)
- FAT1 (FAT atypical cadherin 1)
- COL4A5 (collagen type IV alpha 5 chain)
- PTPN21 (protein tyrosine phosphatase non-receptor type 21)
- FKBP10 (FKBP prolyl isomerase 10)
- AMOTL2 (angiomotin like 2)
- PHLDB1 (pleckstrin homology like domain family B member 1)
- GJA1 (gap junction protein alpha 1)
- COL5A2 (collagen type V alpha 2 chain)
- APBB2 (amyloid beta precursor protein binding family B member 2)
- ALDH7A1 (aldehyde dehydrogenase 7 family member A1)
- SPRY4 (sprouty RTK signaling antagonist 4)
- LIFR (LIF receptor subunit alpha)
- CAP2 (cyclase associated actin cytoskeleton regulatory protein 2)
- BCAR1 (BCAR1 scaffold protein, Cas family member)
- FRAS1 (Fraser extracellular matrix complex subunit 1)
- FLNC (filamin C)
- DZIP1 (DAZ interacting zinc finger protein 1)
- NUAK1 (NUAK family kinase 1)
- RASSF8 (Ras association domain family member 8)
- SLIT2 (slit guidance ligand 2)
- MYO10 (myosin X)
- COL4A2 (collagen type IV alpha 2 chain)
- ANTXR1 (ANTXR cell adhesion molecule 1)
- CACNA2D1 (calcium voltage-gated channel auxiliary subunit alpha2delta 1)
- EGFR (epidermal growth factor receptor)
- PCDH7 (protocadherin 7)
- TENM3 (teneurin transmembrane protein 3)
- MAGI1 (membrane associated guanylate kinase, WW and PDZ domain containing 1)
- DPYSL3 (dihydropyrimidinase like 3)
- HSPA12A (heat shock protein family A (Hsp70) member 12A)
- LARP6 (La ribonucleoprotein 6, translational regulator)
- TJP1 (tight junction protein 1)

Set: Sclerosteosis ORPHA:3152
